Organism: Mus musculus
Source: Gene Ontology annotations
Aspect: biological process
Evidence codes: IDA direct assay; IEA electronic annotation; IMP mutant phenotype; ISO sequence orthology

Genes annotated directly (3):
- Casp4 (caspase 4, apoptosis-related cysteine peptidase): involved in, IDA PMID:30392956
- Nlrp6 (NLR family, pyrin domain containing 6): involved in, IMP PMID:26638072; IDA PMID:30392956; IDA PMID:34678144; IEA; 1 more
- Ticam2 (TIR domain containing adaptor molecule 2): involved in, IMP PMID:22685567; IEA; ISO

GO term: positive regulation of interleukin-18-mediated signaling pathway
Any process that activates or increases the frequency, rate or extent of interleukin-18-mediated signaling pathway.
Identifier: GO:2000494
Synonyms: positive regulation of interleukin-18-mediated signalling pathway
Parent terms: is a positive regulation of cytokine-mediated signaling pathway; is a regulation of interleukin-18-mediated signaling pathway
Regulates: positively regulates interleukin-18-mediated signaling pathway
